MP_ABNORMAL_OLFACTORY_BULB_MITRAL_CELL_LAYER_MORPHOLOGY
Mus musculus, MSigDB 2026.2.Mm, Mammalian Phenotype Ontology

any structural anomaly in the olfactory bulb layer composed of pyramidal neurons and located between the granule cell and plexiform layers

Exact source: MP:0009951

Members (11):
- Apc2 (APC regulator of WNT signaling pathway 2)
- Agtpbp1 (ATP/GTP binding protein 1)
- Plxnb2 (plexin B2)
- Ccdc88a (coiled coil domain containing 88A)
- Rora (RAR-related orphan receptor alpha)
- Pten (phosphatase and tensin homolog)
- Igf1 (insulin-like growth factor 1)
- Zeb1 (zinc finger E-box binding homeobox 1)
- Dlx5 (distal-less homeobox 5)
- Sh2d3c (SH2 domain containing 3C)
- Tbr1 (T-box brain transcription factor 1)
